Organism: Sus scrofa
Source: Gene Ontology annotations
Aspect: biological process
Evidence codes: IBA biological aspect of ancestor; IEA electronic annotation

Genes annotated directly (8):
- ALDH6A1 (aldehyde dehydrogenase 6 family member A1): involved in, IBA; IEA
- BCAT1 (branched chain amino acid transaminase 1): involved in, IBA
- BCAT2 (branched chain amino acid transaminase 2): involved in, IBA
- BCKDHB (branched chain keto acid dehydrogenase E1 subunit beta): involved in, IEA
- DBT (dihydrolipoamide branched chain transacylase E2): involved in, IEA
- ECHS1 (enoyl-CoA hydratase, short chain 1): involved in, IEA
- HIBADH (3-hydroxyisobutyrate dehydrogenase): involved in, IBA; IEA
- HIBCH (3-hydroxyisobutyryl-CoA hydrolase): involved in, IBA; IEA

GO term: L-valine catabolic process
The chemical reactions and pathways resulting in the breakdown of L-valine.
Identifier: GO:0006574
Synonyms: valine breakdown; valine catabolism; valine degradation
Parent terms: is a branched-chain amino acid catabolic process; is a proteinogenic amino acid catabolic process
